protein binding (part 35 of 61)
Homo sapiens, Gene Ontology annotations

Binding to a protein.

Identifier: GO:0005515
Synonyms: protein amino acid binding
Parent terms: is a binding
Child terms with annotated genes: SNARE binding (98); opsonin binding (21); complement binding (25); farnesylated protein binding (1); G-protein alpha-subunit binding (31); fibronectin binding (29); p53 binding (71); opsin binding (5); dystroglycan binding (12); signaling receptor binding (1356); calmodulin binding (123); lamin binding (17); profilin binding (12); beta-catenin binding (105); cytoskeletal protein binding (962); transcription factor binding (592); Wnt-protein binding (31); growth factor binding (128); enzyme binding (2112); protein domain specific binding (603); cytokine binding (142); clathrin binding (47); cyclin binding (32); hemoglobin binding (9); GTP-dependent protein binding (24); beta-2-microglobulin binding (11); kininogen binding (2); heat shock protein binding (133); translation initiation factor binding (33); G-protein beta-subunit binding (24); G-protein gamma-subunit binding (2); haptoglobin binding (2); ubiquitin-like protein binding (112); copper-dependent protein binding (2); GTPase activating protein binding (12); apolipoprotein binding (18); very-low-density lipoprotein particle binding (5); inhibin binding (4); nodal binding (6); co-receptor binding (13); histone binding (172); identical protein binding (2226); X11-like protein binding (1); ATP-dependent protein binding (7); SMC family protein binding (1); laminin binding (25); proteoglycan binding (40); angiostatin binding (4); phosphatidylinositol 3-kinase binding (27); insulin binding (5); insulin receptor substrate binding (13); transmembrane transporter binding (148); S100 protein binding (14); alpha-catenin binding (11); gamma-catenin binding (12); dynein light chain binding (9); dynein heavy chain binding (14); dynein intermediate chain binding (37); TRAIL binding (5); SMAD binding (79)
Aspect: molecular function
Further genes annotated only to more specific terms: 1014
Evidence codes: IDA direct assay; IMP mutant phenotype; IPI physical interaction; ISS sequence or structural similarity; TAS traceable author statement

Genes annotated directly, continued:
- ACTRT3: enables, IPI with PDCL3 PMID:33961781
- TCP11L2: enables, IPI with ACTA2 PMID:28514442; IPI with TUBA4A PMID:28514442; IPI with TUBA3E PMID:28514442; IPI with HGS PMID:32296183; 9 more
- LONRF3: enables, IPI with PHB1 PMID:20195357; IPI with NOTCH2NLA PMID:25416956; IPI with APPBP2 PMID:25416956; IPI with CYSRT1 PMID:32296183; 3 more
- NUBPL: enables, IPI with KDM8 PMID:32296183; IPI with NUBP2 PMID:32296183
- ASB15: enables, IPI with KRT75 PMID:32296183; IPI with PRR35 PMID:32296183; IPI with LMO1 PMID:32296183; IPI with GEM PMID:32296183; 9 more
- REPS2: enables, IPI with UniProtKB:P42567 PMID:18154663; IPI with BIN1 PMID:18647389; IPI with SFN PMID:18647389; IPI with GRB2 PMID:18647389; 2 more
- LCE3B: enables, IPI with CYSRT1 PMID:32296183; IPI with TGFB1 PMID:32296183; IPI with ALPP PMID:32296183; IPI with KRTAP5-9 PMID:32296183; 35 more
- CDC42EP2: enables, IPI with SEPTIN7 PMID:11584266; IPI with CDC42 PMID:20936779; IPI with CDC42 PMID:21988832; IPI with CDC42 PMID:25416956; 10 more
- FEZ2: enables, IPI with NEK1 PMID:14690447; IPI with ZDHHC17 PMID:24705354; IPI with SCOC PMID:32296183; IPI with PRKN PMID:32814053; 14 more
- MT1F: enables, IPI with NOP2 PMID:25416956
- IDH3A (isocitrate dehydrogenase (NAD(+)) 3 catalytic subunit alpha): enables, IPI with IDH3G PMID:14555658; IPI with IDH3G PMID:28098230; IPI with IDH3G PMID:28514442; IPI with SHMT1 (occurs in nuclear envelope; occurs in cytosol) PMID:30613765; 2 more
- GAB2: enables, IPI with PTPN11 PMID:15170389; IPI with TNFRSF11A PMID:15750601; IPI with EGFR PMID:16253990; IPI with GRB2 PMID:16253990; 34 more
- PARP10: enables, IPI with UniProtKB:Q2EMV9 PMID:23473667; IPI with PARP14 PMID:23473667; IPI with OARD1 PMID:23481255; IPI with PCNA PMID:24695737
- CD163: enables, IPI with MYH9 PMID:15479433; IPI with FCGR1A PMID:32296183
- DNAI1: enables, IPI with BICD2 PMID:23664119; IPI with CFAP52 PMID:33139725
- BBS9: enables, IPI with BBS5 PMID:17574030; IPI with BBS1 PMID:17574030; IPI with TTC8 PMID:17574030; IPI with BBS4 PMID:17574030; 30 more
- IFNA4: enables, IPI with ALDOA PMID:25416956; IPI with TNNI3 PMID:28514442; IPI with TNNI3 PMID:33961781
- SLC6A20 (solute carrier family 6 member 20): enables, IPI with KRTAP10-5 PMID:25416956; IPI with KRTAP10-7 PMID:25416956; IPI with KRTAP10-8 PMID:25416956; IPI with KRTAP10-9 PMID:25416956; 6 more
- RNF40: enables, IPI with RB1 PMID:10944455; IPI with NCBP1 PMID:16189514; IPI with RNF20 PMID:16307923; IPI with HTT PMID:17500595; 21 more
- INHBB: enables, IPI with FSTL3 PMID:12697670; IPI with FST PMID:12697670; IPI with INHA PMID:2575216; IPI with INHBA PMID:2575216; 1 more
- TYROBP: enables, IPI with NCR2 PMID:10049942; IPI with SIRPB1 PMID:10940905; IPI with TREM2 PMID:11602640; IPI with NCR2 PMID:14707061; 8 more
- MSX2: enables, IPI with XRCC6 PMID:12145306; IPI with XRCC5 PMID:12145306; IPI with EPHB6 PMID:32296183; IPI with TLX3 PMID:32296183; 33 more
- ASL: enables, IPI with NTAQ1 PMID:25416956; IPI with MCMBP PMID:26871637; IPI with NTAQ1 PMID:31515488; IPI with TRIM3 PMID:32296183; 2 more
- MGAM: enables, IPI with GPR42 PMID:32296183; IPI with SLC18A1 PMID:32296183; IPI with AQP6 PMID:32296183; IPI with CPLX4 PMID:32296183; 3 more
- CXCL14: enables, IPI with TRIM23 PMID:25416956; IPI with TEX11 PMID:25416956; IPI with CCL21 PMID:28381538; IPI with CXCL11 PMID:28381538; 5 more
- GFRA3: enables, IPI with ARTN PMID:16765900
- STAM2: enables, IPI with RNF11 PMID:15231748; IPI with HGS PMID:16189514; IPI with STAMBP PMID:16189514; IPI with DAZAP2 PMID:16189514; 56 more
- ZNF843: enables, IPI with CDC37 PMID:22939624; IPI with CDC37 PMID:25036637; IPI with CYSRT1 PMID:32296183; IPI with HOXA1 PMID:32296183; 1 more
- STIL: enables, IPI with SASS6 PMID:22020124; IPI with CPAP PMID:22020124; IPI with CPAP PMID:24076405; IPI with RBM14 PMID:25385835; 5 more
- KRTAP9-4: enables, IPI with SPRY2 PMID:25416956; IPI with PRKAB2 PMID:25416956; IPI with MAPKBP1 PMID:25416956; IPI with KRTAP5-9 PMID:25416956; 25 more
- EPB41L1: enables, IPI with TERF1 PMID:21044950
- OSBPL8: enables, IPI with SPAG5 (occurs in spindle pole body) PMID:24424245
- CYRIA (CYFIP related Rac1 interactor A): enables, IPI with CYRIB PMID:28514442; IPI with CYRIB PMID:33961781; IPI with CYRIB PMID:40205054
- ATP6V1C1: enables, IPI with ARF6 PMID:16415858
- LETM1: enables, IPI with BCS1L PMID:18628306; IPI with BCS1L (occurs in mitochondrion) PMID:18628306; IPI with PSMA3 PMID:25416956; IPI with ZNF76 PMID:32296183; 3 more
- RARRES2: enables, IPI with CMKLR1 PMID:14530373; IPI with TNFSF9 PMID:33961781
- GDF15 (growth differentiation factor 15): enables, IPI with MDFI PMID:19060904; IPI with XPO1 PMID:25893289; IPI with UniProtKB:Q6SJE0 PMID:28846098; IPI with GFRAL PMID:28846098; 7 more
- NPFFR1: enables, IPI with TCP11 PMID:32296183; IPI with ATP1A3 PMID:32814053; IPI with PECAM1 PMID:32814053
- MRPL28: enables, IPI with OXA1L PMID:20601428; IPI with TRAF3IP2 PMID:25416956; IPI with CDR2 PMID:25416956; IPI with TEF PMID:25416956; 20 more
- PRTFDC1: enables, IPI with HPRT1 PMID:16189514; IPI with EEF2KMT PMID:16189514; IPI with HPRT1 PMID:25416956; IPI with GNPDA1 PMID:25416956; 22 more
- RIBC2: enables, IPI with UniProtKB:P14079 PMID:22458338; IPI with LRP2 PMID:28514442; IPI with LRP2 PMID:33961781
- TMPRSS2 (transmembrane serine protease 2): enables, IPI with ACE2 PMID:21068237; IPI with ACE2 (occurs in plasma membrane) PMID:21068237; IPI with TMEM120B PMID:32296183; IPI with TMEM218 PMID:32296183; 59 more
- NKAPL: enables, IPI with ARL6IP4 PMID:32296183; IPI with CLK3 PMID:32296183; IPI with NKAPD1 PMID:32296183; IPI with SREK1IP1 PMID:32296183; 3 more
- APBB3 (amyloid beta precursor protein binding family B member 3): enables, IPI with APP PMID:10081969; IPI with EGFR PMID:16273093; IPI with DAPP1 PMID:25814554; IPI with APP PMID:31413325; 7 more
- HIC1: enables, IPI with UniProtKB:O88712 (occurs in nucleus) PMID:12052894; IPI with UniProtKB:O88712 (occurs in nucleus) PMID:16724116; IPI with TCF7L2 PMID:16724116; IPI with UniProtKB:O88712 (occurs in nucleus) PMID:16762039; 5 more
- SERPINF1: enables, IPI with PNPLA2 PMID:17032652; IPI with EPM2AIP1 PMID:25416956; IPI with EPM2AIP1 PMID:25910212; IPI with HSPA5 PMID:28514442; 7 more
- HBA1: enables, IPI with HBB PMID:10390349; IPI with HBB PMID:10930828; IPI with HBE1 PMID:11159543; IPI with HBB PMID:11724557; 27 more
- LDHAL6B: enables, IPI with HNRNPD PMID:12107167; IPI with UniProtKB:A0A6Q8PF08 PMID:32814053; IPI with PRKN PMID:32814053; IPI with SOD1 PMID:32814053; 15 more
- FCRL2: enables, IPI with NCK2 PMID:25416956; IPI with METAP2 PMID:28514442; IPI with MAL PMID:32296183; IPI with PLP1 PMID:32296183; 3 more
- KCNA3: enables, IPI with BAX PMID:18818304; IPI with DOLK PMID:26871637; IPI with KCNA1 PMID:32296183; IPI with DOLK PMID:32296183
- UBL3: enables, IPI with M1AP PMID:32296183; IPI with HDAC7 PMID:32296183; IPI with GORASP2 PMID:32296183; IPI with RBFOX1 PMID:32296183; 2 more
- DLG3: enables, IPI with UniProtKB:P62157 PMID:10026200; IPI with GRIN2B PMID:10026200; IPI with ERBB4 PMID:10725395; IPI with LRP2 PMID:12713445; 418 more
- CCKAR: enables, IPI with RAMP1 (occurs in plasma membrane) PMID:39083597; IPI with RAMP2 (occurs in plasma membrane) PMID:39083597; IPI with RAMP3 (occurs in plasma membrane) PMID:39083597
- CUL1: enables, IPI with CDKN1B PMID:11961546; IPI with RBX1 (occurs in ubiquitin ligase complex) PMID:11961546; IPI with CAND1 PMID:12504025; IPI with RBX1 (occurs in ubiquitin ligase complex) PMID:12504026; 136 more
- KCNJ6: enables, IPI with DRD2 PMID:12297500; IPI with KCNJ5 PMID:12297500; IPI with KCNJ3 PMID:12297500; IPI with KCNJ9 PMID:12297500; 55 more
- INSC: enables, IPI with F2RL2 PMID:16458856; IPI with GPSM2 PMID:16458856; IPI with GPSM1 PMID:16458856; IPI with PARD3B PMID:16458856; 15 more
- SNTA1: enables, IPI with UniProtKB:Q63538 PMID:10212242; IPI with ABCA1 PMID:16192269; IPI with ADRA1D (occurs in plasma membrane) PMID:16533813; IPI with DMD PMID:18468998; 39 more
- AGAP2: enables, IPI with STAT5A PMID:20075866; IPI with UniProtKB:P42230 PMID:20075866; IPI with UniProtKB:Q08501 PMID:20075866; IPI with INSR PMID:21720388
- NDUFA3 (NADH:ubiquinone oxidoreductase subunit A3): enables, IPI with LEPROTL1 PMID:32296183; IPI with MUC1 PMID:32296183; IPI with EBP PMID:32296183; IPI with TMEM205 PMID:32296183; 12 more
- ATOH8: enables, IPI with PPP3CB PMID:26496921
- HOXA3: enables, IPI with SEC23B PMID:21516116; IPI with ARPC3 PMID:25416956; IPI with SEC23B PMID:25416956; IPI with ARPC3 PMID:32296183; 1 more
- KRTAP15-1: enables, IPI with FCHO1 PMID:32296183; IPI with ZBTB32 PMID:32296183; IPI with VPS37C PMID:32296183; IPI with CYSRT1 PMID:32296183; 66 more
- CETN2: enables, IPI with CCP110 PMID:16760425; IPI with SFI1 PMID:16956364; IPI with USP44 PMID:19615732; IPI with XPC PMID:21962512; 27 more
- CXCL5: enables, IPI with VWC2L PMID:32296183; IPI with EFEMP2 PMID:32296183; IPI with ALPP PMID:32296183; IPI with FBLN1 PMID:32296183; 3 more
- RGL3: enables, IPI with NRAS PMID:32296183; IPI with RRAS2 PMID:32296183; IPI with KLHL12 PMID:32296183; IPI with ZBED8L PMID:32296183; 2 more
- ANKEF1: enables, IPI with PRPF40A PMID:32814053; IPI with CCK PMID:32814053; IPI with P4HB PMID:32814053; IPI with LAMP2 PMID:32814053; 4 more
- DHODH: enables, IPI with TTPA PMID:32296183; IPI with RNF19B PMID:32296183
- LRRC26 (leucine rich repeat containing 26): enables, IPI with KCNMA1 PMID:20613726
- RXRB: enables, IPI with RARA PMID:16189514; IPI with CACNA1B PMID:20195357; IPI with NR3C1 PMID:20211142; IPI with RARA PMID:20211142; 40 more
- BET1: enables, IPI with USHBP1 PMID:16189514; IPI with MAGEA6 PMID:25416956; IPI with STX4 PMID:25416956; IPI with GOSR2 PMID:29568061; 51 more
- PTEN: enables, IPI with NOP53 PMID:15355975; IPI with MAST3 PMID:15951562; IPI with UniProtKB:O88382 PMID:15951562; IPI with UniProtKB:Q60592 PMID:15951562; 95 more
- CDC34: enables, IPI with CREM PMID:10373550; IPI with ATF5 PMID:10373550; IPI with CUL1 PMID:19945379; IPI with SDCBP PMID:25416956; 4 more
- RNF103: enables, IPI with DERL1 PMID:18675248
- TFDP2: enables, IPI with UniProtKB:P03129 PMID:16061792; IPI with E2F6 PMID:16189514; IPI with E2F4 PMID:16360038; IPI with UniProtKB:P05554 PMID:20176812; 9 more
- EHF: enables, IPI with KPRP PMID:28514442; IPI with KPRP PMID:33961781
- KRT32: enables, IPI with KRT86 PMID:32296183; IPI with UBASH3A PMID:32296183; IPI with NEDD9 PMID:32296183; IPI with KRT72 PMID:32296183; 6 more
- CNIH1: enables, IPI with SLC22A23 PMID:32296183; IPI with LEUTX PMID:32296183; IPI with FFAR2 PMID:32296183; IPI with CLDN7 PMID:32296183; 24 more
- DOCK10 (dedicator of cytokinesis 10): enables, IPI with MAGEA11 PMID:25416956; IPI with MAGEA11 PMID:32296183; IPI with CCDC102B PMID:32296183; IPI with PRPF40A PMID:32814053; 1 more
- LBR: enables, IPI with CLNK PMID:26009488; IPI with ZNF579 PMID:28514442; IPI with C1QBP PMID:28565870; IPI with CD81 PMID:32296183; 5 more
- KLHL6: enables, IPI with NUDCD3 PMID:25036637; IPI with PPP1R1B PMID:25416956; IPI with SBDS PMID:26871637; IPI with NUDCD3 PMID:28514442; 8 more
- CCNC: enables, IPI with RB1 PMID:15084261; IPI with CDK3 PMID:15084261; IPI with CDK8 PMID:19047373; IPI with CDK8 PMID:19914168; 107 more
- GIT1: enables, IPI with SCRIB PMID:15182672; IPI with HTT (occurs in cytoplasmic vesicle) PMID:15383276; IPI with CHD3 PMID:15383276; IPI with LRIF1 PMID:15383276; 29 more
- PEBP1: enables, IPI with RAF1 PMID:17097642; IPI with RAF1 PMID:21831839; IPI with ALOX15 PMID:21831839; IPI with UniProtKB:Q9JLL3 PMID:30337686; 3 more
- SEC23A: enables, IPI with SEC24B PMID:10075675; IPI with SEC24C PMID:10075675; IPI with CDK16 PMID:16091426; IPI with SEC22B PMID:17499046; 44 more
- PPFIA3: enables, IPI with ERC2 PMID:12923177; IPI with SORBS3 PMID:32296183; IPI with CBY2 PMID:32296183; IPI with PPP1R13B PMID:32296183; 2 more
- PRKCZ: enables, IPI with C1QBP PMID:10831594; IPI with PRKCI PMID:11260256; IPI with PARD6B PMID:11260256; IPI with PARD6A PMID:11260256; 45 more
- CACNA1D: enables, IPI with SHANK3 PMID:30058071; IPI with GRID2IP PMID:36115835; IPI with MPDZ PMID:36115835; IPI with DLG4 PMID:36115835; 16 more
- FBXL3 (F-box and leucine rich repeat protein 3): enables, IPI with CRY1 PMID:17463251; IPI with CRY2 PMID:17463251; IPI with UniProtKB:Q9R194 PMID:17463251; IPI with UniProtKB:Q9WTX5 PMID:17463251; 5 more
- IKZF4: enables, IPI with IKZF1 PMID:15491138; IPI with IKZF5 PMID:15491138; IPI with TRPS1 PMID:15491138; IPI with CDC7 PMID:32296183; 8 more
- ADGRG1: enables, IPI with COL3A1 PMID:28258187; IPI with GRID2IP PMID:36115835; IPI with MPDZ PMID:36115835; IPI with DLG4 PMID:36115835; 17 more
- GPR161: enables, IPI with UPK1B PMID:32296183; IPI with COMT PMID:32296183; IPI with EFNA5 PMID:32296183; IPI with CLDN19 PMID:32296183; 1 more
- BATF: enables, IPI with DDIT3 PMID:16189514; IPI with DDIT3 PMID:18330356; IPI with JUNB PMID:18692475; IPI with JUN PMID:20102225; 40 more
- SLC22A3: enables, IPI with ABL1 PMID:17474147; IPI with GRID2IP PMID:36115835; IPI with MPDZ PMID:36115835; IPI with DLG4 PMID:36115835; 17 more
- DHX15: enables, IPI with SF3A2 PMID:17332742; IPI with ZGPAT PMID:19644445; IPI with RBM5 PMID:22365833; IPI with RBM10 PMID:22365833; 26 more
- ABCD2 (ATP binding cassette subfamily D member 2): enables, IPI with PEX19 PMID:10704444; IPI with PEX19 PMID:10777694; IPI with PEX19 PMID:11883941; IPI with ABCD1 PMID:17609205
- PUDP: enables, IPI with MAGEA4 PMID:32296183; IPI with GLYCTK PMID:32296183; IPI with AIRIM PMID:32296183
- GTPBP10: enables, IPI with GOLGA2 PMID:25416956; IPI with MTUS2 PMID:25416956; IPI with PNMA1 PMID:25416956
- RNF34: enables, IPI with CASP8 PMID:15069192; IPI with PPARGC1A PMID:22064484; IPI with APPBP2 PMID:25416956; IPI with UniProtKB:G5E9A7 PMID:32814053; 8 more
- OPLAH: enables, IPI with POU6F2 PMID:32296183; IPI with TPK1 PMID:32296183
- DUSP2: enables, IPI with ZFP36 PMID:21784977
- SIK1: enables, IPI with YWHAE PMID:16306228; IPI with YWHAZ PMID:16306228; IPI with GINS4 PMID:28514442; IPI with TIMM10 PMID:32296183; 10 more
- MATK: enables, IPI with ERBB2 PMID:12122014; IPI with ERBB2 PMID:16273093; IPI with HSP90AB1 PMID:22939624; IPI with LRRK2 PMID:24510904; 5 more
- PABPC4: enables, IPI with PHLDA1 PMID:11369516; IPI with ZFC3H1 PMID:27871484
- CEP170B: enables, IPI with TRIP13 PMID:32296183; IPI with NTAQ1 PMID:32296183; IPI with HRAS PMID:32814053; IPI with FGFR3 PMID:32814053; 3 more
- AP5B1: enables, IPI with AP5Z1 PMID:20613862; IPI with ZFYVE26 PMID:20613862; IPI with SPG11 PMID:20613862; IPI with AP5S1 PMID:20613862; 8 more
- CLDN20: enables, IPI with MAL PMID:32296183; IPI with IGFBP5 PMID:32296183; IPI with PLP1 PMID:32296183; IPI with ANKRD46 PMID:32296183; 23 more
- RBM43: enables, IPI with IKZF1 PMID:32296183; IPI with DAZAP2 PMID:32296183
- RXYLT1: enables, IPI with FKTN PMID:27601598; IPI with FKTN PMID:28514442; IPI with POMGNT1 PMID:28514442; IPI with FKTN PMID:29477842; 5 more
- SRSF7: enables, IPI with TRA2B PMID:10749975; IPI with UniProtKB:Q9JKL7 PMID:14559993; IPI with CPSF6 PMID:15169763; IPI with NXF1 PMID:15184380; 20 more
- MORC3: enables, IPI with DYNLL1 PMID:26496610; IPI with DYNLL1 PMID:27173435; IPI with RNF216 PMID:32296183; IPI with DYNLL1 PMID:33961781; 3 more
- ZNF212: enables, IPI with ZNF3 PMID:18255255; IPI with SUV39H2 PMID:23455924; IPI with SF3A3 PMID:25416956; IPI with ZNF783 PMID:25416956; 13 more
- TUFM: enables, IPI with ATP5F1A PMID:11741979; IPI with ARL6IP1 PMID:25416956; IPI with FUNDC1 PMID:25416956; IPI with FAM9B PMID:25416956; 4 more
- DDX46: enables, IPI with SRPK2 PMID:22365833; IPI with SRPK2 PMID:23602568; IPI with SRPK2 PMID:32707033; IPI with SRPK2 PMID:33961781; 1 more
- ZNF106 (zinc finger protein 106): enables, IPI with CREBBP PMID:28680062
- NGRN: enables, IPI with YOD1 PMID:32296183; IPI with GTF2H5 PMID:32296183
- EFS: enables, IPI with NUP155 PMID:25416956; IPI with SORBS2 PMID:25416956; IPI with FYN PMID:25416956; IPI with BLK PMID:25416956; 28 more
- SHD: enables, IPI with MET PMID:24728074; IPI with NCK2 PMID:32296183
- TBC1D20: enables, IPI with RTN1 PMID:17684057; IPI with UniProtKB:P27958-PRO_0000037576 PMID:17686842; IPI with UniProtKB:P27958-PRO_0000037576 (occurs in lipid droplet; occurs in host cell cytoplasm) PMID:17686842; IPI with UniProtKB:P27958-PRO_0000037576 (occurs in lipid droplet) PMID:22491470; 5 more
- DDI2: enables, IPI with NFE2L1 PMID:27528193; IPI with RPN2, PCNA, RPA2, PSMD8 PMID:29290612; IPI with RTF2 PMID:29290612; IPI with GFAP PMID:32814053; 3 more
- CCNT1: enables, IPI with HEXIM1 PMID:12832472; IPI with MDFIC PMID:12944466; IPI with NUFIP1 PMID:15107825; IPI with CDK9 PMID:15563843; 43 more
- METTL5 (methyltransferase 5, N6-adenosine): enables, IPI with TRMT112 PMID:31328227; IPI with ZBTB5 PMID:32296183; IPI with TRMT112 (occurs in nucleus; occurs in cytoplasm) PMID:32296183; IPI with TRMT112 PMID:34948388; 2 more
- AVPR2: enables, IPI with C1QTNF1 PMID:12409230; IPI with TMEM147 PMID:21056967; IPI with ARRDC4 PMID:23236378; IPI with COMT PMID:32296183; 1 more
- RUMY2: enables, IPI with OTX1 PMID:32296183; IPI with KPRP PMID:32296183
- ZNF84: enables, IPI with TRIM28 PMID:31403225; IPI with HSF2BP PMID:32296183; IPI with LMO1 PMID:32296183; IPI with SPANXN2 PMID:32296183; 2 more
- ZSCAN21: enables, IPI with SNCA PMID:19549071; IPI with ZNF24 PMID:25416956; IPI with KRTAP10-5 PMID:25416956; IPI with KRTAP10-8 PMID:25416956; 35 more
- CCDC40: enables, IPI with CYTH4 PMID:32296183
- CALML3: enables, IPI with IQCN PMID:16189514; IPI with MYO10 PMID:18570893; IPI with TERF2IP PMID:21044950; IPI with IQCN PMID:25416956; 3 more
- RTCB: enables, IPI with RTRAF (occurs in nucleus; occurs in cytoplasm) PMID:24608264; IPI with TSLIG1 PMID:24870230; IPI with APPL1 PMID:25814554; IPI with RTRAF (occurs in nucleus; occurs in cytoplasm) PMID:30833792; 1 more
- PRKAG2: enables, IPI with UniProtKB:I6L9F6 PMID:32814053; IPI with APP PMID:32814053; IPI with SQSTM1 PMID:32814053; IPI with UniProtKB:Q8NE08 PMID:32814053
- VAMP7: enables, IPI with UniProtKB:Q5I940 PMID:16354670; IPI with AGFG1 PMID:18775314; IPI with SNAP47 PMID:26359495; IPI with UniProtKB:P0DTC3 PMID:33845483; 1 more
- ABL2: enables, IPI with CRK PMID:15886098; IPI with RIN1 PMID:15886098; IPI with EGFR PMID:16273093; IPI with ERBB2 PMID:16273093; 25 more
- GPAT4: enables, IPI with CHP1 PMID:35271311; IPI with CHP1 PMID:40205054
- RTL8B (retrotransposon Gag like 8B): enables, IPI with KRT13 PMID:25416956; IPI with TADA2A PMID:25416956; IPI with ALAS1 PMID:25416956; IPI with CCDC102B PMID:25416956; 10 more
- CFL2 (cofilin 2): enables, IPI with ACTB PMID:16189514; IPI with ACTG1 PMID:16189514; IPI with CFL1 PMID:21516116; IPI with ACTB PMID:21516116; 18 more
- USP15: enables, IPI with URM1 PMID:21209336; IPI with INCA1 PMID:21750715; IPI with SART3 PMID:24526689; IPI with TRIM21 PMID:25416956; 19 more
- ZNF646: enables, IPI with MDFI PMID:16189514; IPI with MDFI PMID:19060904; IPI with PRKG1 PMID:25416956; IPI with EMSY PMID:25416956; 2 more
- RAB39B: enables, IPI with ZDHHC17 PMID:24705354; IPI with GOLGA2 PMID:25416956; IPI with RUFY1 PMID:25416956; IPI with SQSTM1 PMID:27103069; 6 more
- COL9A1: enables, IPI with UniProtKB:P35444 PMID:15047691; IPI with GIPC1 PMID:32814053; IPI with CRYAA PMID:32814053; IPI with KLK6 PMID:32814053; 1 more
- HJV: enables, IPI with BMP2 PMID:18335997; IPI with NEO1 PMID:18335997; IPI with TMPRSS6 PMID:18976966; IPI with TMPRSS6 PMID:19357398; 3 more
- NPHS1: enables, IPI with NCK1 PMID:16525419; IPI with UniProtKB:B1Q236 PMID:21858180; IPI with IQGAP1 (occurs in plasma membrane) PMID:22662192
- UXT (ubiquitously expressed prefoldin like chaperone): enables, IPI with BUB3 PMID:12762840; IPI with CITED2 PMID:12762840; IPI with CDC14A PMID:16221885; IPI with RELA (occurs in nucleus) PMID:17620405; 30 more
- ATP6V1D: enables, IPI with ATP6V0D1 PMID:18752060; IPI with ATP6V0D2 PMID:18752060; IPI with SNX10 PMID:21844891; IPI with VPS52 PMID:25416956; 10 more
- RBM15: enables, IPI with UniProtKB:Q04360 PMID:16129689; IPI with NCOR2 PMID:16129689; IPI with CALCOCO2 PMID:25416956; IPI with NAV2 PMID:25416956; 8 more
- FAU (FAU ubiquitin like and ribosomal protein S30 fusion): enables, IPI with KLK6 PMID:32814053
- FRMD1: enables, IPI with RAB2A PMID:32296183
- REEP5: enables, IPI with LETMD1 PMID:16762630; IPI with RABAC1 PMID:21900206; IPI with ZFYVE27 PMID:23969831; IPI with ZFYVE27 (occurs in endoplasmic reticulum) PMID:23969831; 10 more
- ZBTB24: enables, IPI with MDFI PMID:16189514; IPI with MDFI PMID:19060904; IPI with KPNA3 PMID:25416956; IPI with ZBTB43 PMID:25416956; 90 more
- CCNE1: enables, IPI with CDK2 PMID:10330164; IPI with CDK2 PMID:16431923; IPI with FOXM1 PMID:16504183; IPI with UniProtKB:Q5VK71 PMID:16721056; 32 more
- NMT2 (N-myristoyltransferase 2): enables, IPI with CASP3 PMID:16530191; IPI with CSNK2B PMID:21900206; IPI with CASP3 PMID:23150525; IPI with ACBD6 PMID:26621918; 9 more
- CASP2: enables, IPI with NLRP1 PMID:11076957; IPI with CASP2 PMID:11156409; IPI with CRADD PMID:11156409; IPI with MZB1 PMID:11350957; 12 more
- CST6: enables, IPI with LGMN PMID:25630877; IPI with YIF1A PMID:32296183
- TMEM59: enables, IPI with ATG16L1 PMID:23376921
- LPAR2: enables, IPI with TRIP6 PMID:14688263; IPI with CFTR PMID:16203867; IPI with NHERF2 PMID:16203867; IPI with RALA PMID:19306925; 6 more
- RDX: enables, IPI with UniProtKB:Q9EP53 PMID:10806479; IPI with ITGB2 PMID:17321526; IPI with VPS11 PMID:21148287; IPI with EZR PMID:23414517; 9 more
- TBC1D8: enables, IPI with TRAF1 PMID:32296183
- SASH1 (SAM and SH3 domain containing 1): enables, IPI with SFN PMID:15778465; IPI with IQGAP1 PMID:23333244; IDA PMID:23776175; IPI with SFN PMID:36931259
- LSM14A: enables, IPI with DDX6 PMID:29510985; IPI with EIF4ENIF1 PMID:29510985; IPI with DDX6 PMID:31422817; IPI with GRID2IP PMID:36115835; 18 more
- CBLL1: enables, IPI with UniProtKB:P09803 PMID:11836526; IPI with RBM10 PMID:26871637
- ARHGAP44 (Rho GTPase activating protein 44): enables, IPI with UniProtKB:Q811A2 PMID:19273615; IPI with TRIP10 PMID:25416956; IPI with CASP4 PMID:33961781
- ABLIM2: enables, IPI with UniProtKB:A0A0S2Z5Z3 PMID:26871637; IPI with UniProtKB:A0A0S2Z6I7 PMID:26871637; IPI with UniProtKB:G5E9A7 PMID:32814053; IPI with LMNA PMID:32814053; 7 more
- IREB2: enables, IPI with FBXL5 PMID:19762596; IPI with FBXL5 PMID:19762597; IPI with CIAO1 PMID:23891004; IPI with UniProtKB:Q9DCL2 PMID:23891004
- LRIG2: enables, IPI with EGFR (occurs in cytoplasm; occurs in plasma membrane) PMID:25353163; IPI with PDGFRB (occurs in cytoplasm) PMID:30015847
- NPFFR2: enables, IPI with TMEM218 PMID:32296183; IPI with UniProtKB:A5PKU2 PMID:32296183; IPI with FKBP7 PMID:32296183; IPI with RAMP1 (occurs in plasma membrane) PMID:39083597; 2 more
- ANXA2R: enables, IPI with CNOT1 PMID:30833792
- MDH1: enables, IPI with TERF1 PMID:21044950
- BTN3A1: enables, IPI with TFF1 PMID:21982860; IPI with PPL PMID:25637025; IPI with BTN3A3 PMID:29339503; IPI with BTN3A2 PMID:29339503; 3 more
- GUCA1B (guanylate cyclase activator 1B): enables, IPI with OTX2 PMID:32296183
- RPL13: enables, IPI with NCK1 PMID:17474147; IPI with PIK3R1 PMID:17474147; IPI with TERF2 PMID:21044950; IPI with LRRK2 PMID:24725412; 11 more
- CEP112: enables, IPI with YWHAE PMID:36931259
- WASHC3: enables, IPI with NDC80 PMID:16189514; IPI with HSBP1 PMID:16189514; IPI with NUP62 PMID:16189514; IPI with PCM1 PMID:16189514; 101 more
- RPS6KA4: enables, IPI with MAPK14 PMID:23602568; IPI with MAPK14 PMID:25852190; IPI with MAPK14 PMID:31980649; IPI with KLF11 PMID:32814053; 3 more
- PNKP: enables, IPI with XRCC4 PMID:15385968; IPI with TRIM37 PMID:16189514; IPI with XRCC1 PMID:19155274; IPI with XRCC1 PMID:21637298; 52 more
- PTPRO: enables, IPI with ERBB2 PMID:19167335; IPI with MET PMID:19167335; IPI with TEK PMID:19167335; IPI with MET PMID:28330616
- COMMD9: enables, IPI with CUL1 PMID:21778237; IPI with CCDC22 PMID:23563313; IPI with COMMD6 PMID:23563313; IPI with CCDC93 PMID:25355947; 16 more
- TMCO5A: enables, IPI with UniProtKB:A0A087WZY1 PMID:32296183; IPI with GOSR2 PMID:32296183; IPI with BET1 PMID:32296183; IPI with VAMP5 PMID:32296183; 3 more
- RAN: enables, IPI with RANBP2 PMID:10078529; IPI with TNPO1 PMID:10353245; IPI with XPO1, UniProtKB:Q69383 PMID:10557333; IPI with NUTF2 PMID:10679025; 178 more
- SKA3: enables, IPI with SKA1 PMID:19289083; IPI with SKA1 PMID:19360002; IPI with SKA1 PMID:26496610; IPI with SKA3 PMID:28479321; 6 more
- LZTS1: enables, IPI with CDC25C PMID:17349584; IPI with UniProtKB:A2BDD9 PMID:32296183; IPI with CDC7 PMID:32296183; IPI with TXNDC9 PMID:32296183; 92 more
- NAA10: enables, IPI with NAA15 PMID:15496142; IPI with NAA15 (occurs in cytoplasm) PMID:15496142; IPI with NAA50 PMID:16507339; IPI with NAA16 PMID:19480662; 75 more
- TALDO1: enables, IPI with TERF2IP PMID:21044950; IPI with UniProtKB:Q77YB1 PMID:25854864; IPI with HTT PMID:32814053
- DTX3: enables, IPI with UBE2L6 PMID:19549727; IPI with UBE2D1 PMID:19549727; IPI with UBE2D3 PMID:19549727; IPI with UBE2D4 PMID:19549727; 27 more
- HPS4: enables, IPI with HPS1 (occurs in cytoplasm) PMID:12756248; IPI with HPS1 (occurs in cytoplasm) PMID:20048159; IPI with HPS1 (occurs in cytoplasm) PMID:23084991
- LDLRAD3: enables, IPI with NEDD4, NEDD4L PMID:26854353; IPI with ITCH PMID:26854353
- SKP1: enables, IPI with SKP2 PMID:11099048; IPI with FBXW2 PMID:11238952; IPI with CUL1 (occurs in ubiquitin ligase complex) PMID:12504026; IPI with SKP2 (occurs in ubiquitin ligase complex) PMID:12609982; 275 more
- ZFAND6: enables, IPI with TRAF2 PMID:16189514; IPI with TRAF2 PMID:21810480; IPI with TRAF5 PMID:25416956; IPI with TRAF2 PMID:30561431; 2 more
- SS18L1: enables, IPI with SF3B4 PMID:16189514; IPI with FAM168A PMID:21516116; IPI with SNRPB PMID:25416956; IPI with LGALS3 PMID:25416956; 25 more
- LILRB2: enables, IPI with HLA-F PMID:11169396; IPI with HLA-B PMID:12853576; IPI with HLA-C PMID:12853576; IPI with HLA-G PMID:12853576; 23 more
- CIB4: enables, IPI with ITGA2B PMID:22779914; IPI with UBB PMID:28514442; IPI with CREB5 PMID:32296183; IPI with VASN PMID:32296183; 6 more
- VAT1: enables, IPI with PLP1 PMID:32296183
- FTHL17: enables, IPI with NOTCH2NLC PMID:32296183; IPI with KRTAP10-8 PMID:32296183; IPI with GSG1 PMID:32296183; IPI with TMEM239 PMID:32296183; 2 more
- NET1: enables, IPI with DLG1 PMID:24550280; IPI with SCRIB PMID:24550280; IPI with DLG4 PMID:30126976; IPI with DLG1 PMID:30126976; 37 more
- IRAG2: enables, IPI with SUN1 PMID:38291267
- KRTAP1-3: enables, IPI with CYSRT1 PMID:27107012; IPI with PRKAB2 PMID:27107012; IPI with OTX1 PMID:27107012; IPI with TNS2 PMID:27107012; 172 more
- MIA2: enables, IPI with MIA3 PMID:21525241; IPI with MIA3 PMID:25202031; IPI with PREB PMID:25202031; IPI with SS18L1 PMID:25416956; 14 more
- HADHA: enables, IPI with GABARAP PMID:20562859; IPI with GABARAPL2 PMID:20562859; IPI with MAP1LC3B PMID:20562859; IPI with GABARAPL1 PMID:20562859; 6 more
- RANBP10: enables, IPI with YPEL5 PMID:20580816; IPI with IGFBP6 PMID:32296183; IPI with MAGEA11 PMID:32296183; IPI with UniProtKB:P78358 PMID:32296183
- MTMR12 (myotubularin related protein 12): enables, IPI with MTM1 PMID:12847286; IPI with MTMR2 PMID:12847286; IPI with MTMR2 PMID:27880917; IPI with MTMR2 PMID:35271311
- GGACT: enables, IPI with PLAAT5 PMID:25416956; IPI with LDB2 PMID:32296183; IPI with ZBED1 PMID:32296183; IPI with PLAAT5 PMID:32296183
- YWHAQ: enables, IPI with KRT18 PMID:10954706; IPI with RAF1 PMID:11697890; IPI with CBL PMID:11697890; IPI with LYST PMID:11984006; 120 more
- BANP: enables, IPI with TRAF2 PMID:16189514; IPI with TP53 PMID:20075864; IPI with TNXB PMID:21516116; IPI with SP2 PMID:21516116; 238 more
- MT-CO1: enables, IPI with MAP1S PMID:12762840; IPI with COX4I1 PMID:23260140; IPI with TIMM21 (occurs in mitochondrion) PMID:23260140; IPI with COA3 (occurs in mitochondrion) PMID:23260140; 3 more
- FAM43A: enables, IPI with UniProtKB:Q6P1K8 PMID:32296183
- S1PR2: enables, IPI with UniProtKB:Q9JK11-1 PMID:24453941; IPI with ITGB4 PMID:24851274
- DNAJC28: enables, IPI with PYCARD PMID:24407287
- BRD8: enables, IPI with FSD2 PMID:25416956; IPI with MIS18A PMID:25416956; IPI with EPC1 (occurs in nucleus) PMID:27153538; IPI with UniProtKB:A0A0A0MR80 PMID:32296183; 3 more
- NCALD: enables, IPI with DTX2 PMID:16189514; IPI with DTX2 PMID:21516116; IPI with MEOX2 PMID:25416956; IPI with DTX2 PMID:25416956; 32 more
- POP4: enables, IPI with RPP14 PMID:15096576; IPI with RPP38 PMID:15096576; IPI with POP5 PMID:15096576; IPI with POP1 PMID:15096576; 14 more
- DNAAF11: enables, IPI with ZMYND10 PMID:23891469; IPI with ZMYND10 PMID:23891471; IPI with SCRIB PMID:25036637; IPI with ZMYND10 PMID:29601588; 10 more
- GGT2P: enables, IPI with GGT1 PMID:33961781
- TSPAN13: enables, IPI with GLP1R PMID:23864651
- UMPS: enables, IPI with EPHA4 PMID:28514442; IPI with EPHA4 PMID:33961781
- CLSTN1 (calsyntenin 1): enables, IPI with UniProtKB:Q8CD76 PMID:17332754; IPI with APBA2 PMID:17332754; IPI with UniProtKB:Q91YS4 PMID:23519214; IPI with APBA2 PMID:29578633; 10 more
- JMJD1C: enables, IPI with AR PMID:17353003; IPI with RNF8 PMID:24240613; IPI with AR PMID:33640491
- BUD31: enables, IPI with AR PMID:25091737; IPI with KRTAP10-7 PMID:25416956; IPI with BEND5 PMID:25416956; IPI with HOXA1 PMID:32296183; 3 more
- NUDCD1: enables, IPI with COPB1 PMID:25036637; IPI with DHX38 PMID:25036637; IPI with COPG1 PMID:25036637; IPI with DHX15 PMID:29021621; 5 more
- C5AR2: enables, IPI with C3 PMID:12540846; IPI with DCDC2 PMID:32296183; IPI with RAMP1 (occurs in plasma membrane) PMID:39083597; IPI with RAMP2 (occurs in plasma membrane) PMID:39083597
- TRAF3: enables, IPI with IFT54 (occurs in cytoskeleton) PMID:10791955; IPI with TANK (occurs in nucleus) PMID:12005438; IPI with EDA2R PMID:12270937; IPI with TANK (occurs in nucleus) PMID:14743216; 68 more
- LYPLA1: enables, IPI with GOLGA2 PMID:32296183; IPI with SFMBT2 PMID:32296183
- INCA1: enables, IPI with UniProtKB:Q4V8P4 PMID:18756329; IPI with CCNB1 PMID:21540187; IPI with CCNA2 PMID:21540187; IPI with CCNE1 PMID:21540187; 268 more
- TFF3: enables, IPI with FCGBP PMID:20423149; IPI with SGTA PMID:25416956; IPI with PCBD1 PMID:25416956; IPI with FCGBP PMID:31658587; 2 more
- CRCT1: enables, IPI with RGS20 PMID:25416956; IPI with KRTAP5-9 PMID:25416956; IPI with NUP62 PMID:25416956; IPI with MEOX2 PMID:25416956; 60 more
- LCE1E: enables, IPI with CYSRT1 PMID:32296183; IPI with LCE2B PMID:32296183; IPI with PIAS2 PMID:32296183; IPI with EFEMP2 PMID:32296183; 52 more
- HMBS: enables, IPI with PICK1 PMID:32296183; IPI with HTT PMID:32814053
- ING1: enables, IPI with NQO1 PMID:18388957; IPI with EXOC4 PMID:32296183
- SYT11: enables, IPI with APPBP2 PMID:16189514; IPI with APPBP2 PMID:19060904; IPI with SGTA PMID:21516116; IPI with ATP13A2 PMID:22645275; 4 more
